Organism: Rattus norvegicus
Source: Gene Ontology annotations
Aspect: cellular component
Evidence codes: IDA direct assay; IEA electronic annotation; ISO sequence orthology; ISS sequence or structural similarity

Genes annotated directly (7):
- Ago2 (argonaute RISC catalytic component 2): located in, IDA PMID:27029769
- Ddx4 (DEAD-box helicase 4): located in, IDA PMID:24141902; IEA; ISO
- Ddx6 (DEAD-box helicase 6): located in, IDA PMID:24141902
- Marcks (myristoylated alanine rich protein kinase C substrate): located in, IDA PMID:21764106
- Piwil1 (piwi-like RNA-mediated gene silencing 1): located in, IEA; ISO
- Slc25a54 (solute carrier family 25, member 54): located in, IEA
- Smg1 (SMG1, nonsense mediated mRNA decay associated PI3K related kinase): located in, IEA; ISO

Genes annotated directly: located in, ISS; ISO (5):
- Bmal1 (basic helix-loop-helix ARNT like 1)
- Clock (clock circadian regulator)
- Ddx25 (DEAD-box helicase 25)
- Prrc2a (proline-rich coiled-coil 2A)
- Tdrd5 (tudor domain containing 5)

Genes annotated directly: located in, ISO (7):
Tdrd6, Tdrd1, Mael, Piwil2, Nsun2, Eif4e, Tdrd7

GO term: chromatoid body
A ribonucleoprotein complex found in the cytoplasm of male germ cells, composed of exceedingly thin filaments that are consolidated into a compact mass or into dense strands of varying thickness that branch to form an irregular network. Contains mRNAs, miRNAs, and protein components involved in miRNA processing (such as Argonaute proteins and the endonuclease Dicer) and in RNA decay (such as the decapping enzyme DCP1a and GW182).
Identifier: GO:0033391
Parent terms: is a cytoplasmic ribonucleoprotein granule
